Organism: Homo sapiens
Source: Harmonizome dataset GeneRIF Biological Term Annotations
Set type: biological term
Association: gene-biological term associations from literature-supported statements describing functions of genes
Measurement: association by literature curation

Genes (14):
GABPA, RXRA, TYMP, PARP4, TEP1, FAS, BRAF, NR2E1, KLK6, AURKB, MVP, NGF, AICDA, MKI67

Gene list: highergrade
